Pathway: dolichol and dolichyl phosphate biosynthesis
Species: Homo sapiens
Database: HumanCyc, ConsensusPathDB

Genes (3):
- SRD5A3 (steroid 5 alpha-reductase 3)
- DHDDS (dehydrodolichyl diphosphate synthase subunit)
- DOLK (dolichol kinase)
